Organism: Rattus norvegicus
Source: miEAA, GO Annotations indirect mature

microRNAs (11):
- rno-miR-181a-5p
- rno-miR-30b-5p
- rno-miR-182
- rno-miR-34a-5p
- rno-miR-141-3p
- rno-miR-101a-3p
- rno-miR-124-3p
- rno-miR-96-5p
- rno-miR-21-5p
- rno-miR-30a-5p
- rno-miR-30c-5p

microRNA set: protein-containing complex assembly (GO:0065003)
